Organism: Homo sapiens
Source: Alliance of Genome Resources disease annotations
Evidence codes: IAGP association of genotype and phenotype

Associated genes (1):
- GAS2 (growth arrest specific 2): implicated, IAGP

Disease: autosomal recessive nonsyndromic deafness 125
An autosomal recessive nonsyndromic deafness characterized by congenital nonsyndromic sensorineural hearing loss hat has material basis in homozygous mutation in the GAS2 gene on chromosome 11p14.
Identifier: DOID:0061124
Synonyms: autosomal recessive deafness 125; DFNB125; HEARING LOSS, AUTOSOMAL RECESSIVE 125
Parent terms: is a autosomal recessive nonsyndromic deafness
